# CELESTOLIDE

Organism: Homo sapiens
Source: DSigDB
Evidence: PubChem bioassay activity

Targets (1):
- CYP19A1 (cytochrome P450 family 19 subfamily A member 1): Potency 68.5896 uM
